Organism: Homo sapiens
Source: Enrichr library Rummagene transcription factors
Set type: gene sets mined from supplementary tables of open-access papers
Resource: https://rummagene.com/

Genes (57):
AAK1, ARSG, BBS4, BEND7, CCDC40, CHN2, CLDN8, DCLK1, DLG2, DNAJC1, DSG4, EGFR, ENDOD1, FBN1, FECH, FOXJ1, FSIP1, GBF1, GHRHR, GNAL, GNB4, HEY2, HK2, IGF1, IL1R1,
INSIG2, KALRN, KCNMB4, KIAA1217, LNX2, LYPD6B, MCCC2, MEF2C, MICAL2, MPHOSPH9, NRXN1, NSMAF, NXPE3, OPRK1, PARM1, PDE4D, PEX10, PHACTR2, PKP1, PPFIBP1, RANBP3L, SESN1, SLC25A20, SLC2A12, SMURF1,
SPOCK2, TACC2, TGM3, TMEM268, UAP1, ZBTB25, ZC3HAV1

Gene list: PMC5629025-elife-27159-fig1-data1.xlsx-Direct AR Target genes-KO Only Genes AR
Study: PMC5629025
